Organism: Homo sapiens
Source: Enrichr library ENCODE Histone Modifications 2015
Set type: genes marked by a histone modification in a cell type, from ChIP-seq
Resource: http://genome.ucsc.edu/ENCODE/downloads.html

Genes (2000):
SOX12, PHAF1, SNORD55, LOC729609, TMEM253, NDC80, GABPB1-IT1, SNORD12C, FTO, PIEZO1, LOC93622, TSPYL2, XXYLT1, PYGO1, MIR3615, NUCB1, POLH, FH, ACADSB, SH3GLB2, OTP, IMPDH2, NEK9, ATP5MC1, ZNF444,
BTBD7, UQCRC2, CCDC43, SPEF1, LOC100294362, PODNL1, SNORA21, ARHGDIB, PLEKHD1, SYT14, RPL15, TBC1D10A, GCN1, POPDC1, PROB1, SNORD68, OR1N1, MC1R, SPATA12, ZC3HAV1L, UNC45A, ABCC4, MICALL1, NR2F6, SNORA51,
TYMSOS, COG4, FANCM, OVCA2, ARHGDIA, AIFM2, SYNE3, PLA2G15, OSTM1, DBP, ARMH4, STEAP2, SHPRH, PPT1, SNORD34, CHLSN, NFX1, TKFC, ALDOC, DRC12, INAFM1, UQCRHL, SEZ6, SNORA63, ANP32A,
DRC9, CHAC1, GPN1, BTN2A3P, SNRNP200, LOC100286844, MIR376B, H1-6, CSGALNACT2, CEP85, PLPP2, TESMIN, LYL1, PTPRE, SNORA7A, ARL8A, NFIA, NECTIN3, SERP2, SEC61B, OR1J2, BCL10, VCP, LOC441461, IFT54,
NUDCD1, SPTAN1, SNORA71E, TMEM106C, LRRC3, FDX1, KCNJ18, OGDHL, MIR3910-1, SNORA50A, MAP2, MIR4486, NR1D1, ATXN7L1, DZANK1, PLEKHG2, LOC100306951, PRSS48, SUPT7L, TMEM208, ABI3, SLC67A1, CD24, PARP1, SNORD52,
KCNN3, MIR3687, AMMECR1L, HOXB6, TTC23L, MELK, ACIN1, LOC100506033, ATP5PB, DELE1, SHISA2, TRAF7, SCAMP2, ZDHHC12, RPGRIP1L, CUL4B, PPP1R2, MAOA, SNORD114-31, LY75-CD302, RPL30, SUPT5H, BST2, PHPT1, SNORA50C,
PTPRR, IL12A, GPR108, SNORD56, MIR3618, ZNF490, TIGD5, SNORA55, CFAP119, NUFIP1, CCDC157, CCDC159, ARL5A, SORT1, SPTBN1, MIR1470, RPL29, SLC13A3, KRABD3, ATP5MC3, NHERF2, OR1K1, RPLP0, AKAP17A, COA4,
LENG1, KLHL11, GGA3, PPBP, PARD6A, NADSYN1, UBE2S, SNORA57, GOLGA3, ARL3, VTA1, MIRLET7I, PLPP3, HDAC4, TOM1, MIR1248, THAP1, HMGB2, GIT1, RNF114, SLC4A1, SNORA41, BARHL2, CRTC2, IFT20,
ZNF815P, HABP4, UTP15, CACTIN-AS1, LOC646851, XKR8, ICE1, MAP4K2, SH3GLB1, CAMK2G, RAB3GAP1, ZNF544, SENP8, MIR320C2, SLC30A8, SYVN1, SNORA68, DENND6B, PLEKHG4, FKBP11, GAN, REEP4, ATG13, B9D2, SLC16A8,
WWC2, DNAH1, ST3GAL5, BMPR1A, MIB2, GEN1, MIR1306, DUOX2, FECH, NDUFS8, BTBD9, ARL16, PATL1, LRRC75B, CYB561A3, TMEM115, STC2, CNTFR, SUPT16H, STRN4, FLJ43390, EMC1, LINC00313, PPIF, COPZ1,
MPI, PRICKLE3, MED8, VCF2, PRAG1, GNE, ZNF875, EVC, STEAP3, RTCB, LINC01551, CNTROB, SOCS3, TTC36, CCDC120, GFI1, SNORD114-16, SNORD114-17, KIAA0930, SNORA70E, SNORA28, RIPK4, PTPRM, SEMA4A, COX6B1,
SLEAR, MIR1304, MIR3622A, RCN1, PIEZO2, SLFN12, TSACC, EXOSC4, MICAL2, MIR940, CCNP, EDC4, AUP1, HGD, GARIN4, LOC284801, SCNM1, TSEN54, TMEM18, SNORA37, RAB5B, NR1D2, BIN3-IT1, ZNF791, IL4I1,
FTL, CDC45, FUS, ZFAS1, SNORA46, DCAF11, MRPS35, SSR4, DEPDC5, RAB3GAP2, SNORA80A, MIR3677, PTPN2, MIR935, GFAP, FARSB, SNX16, TFEC, H1-4, TRAPPC1, BARHL1, ACTL10, SNORD114-20, LYPLA2, KRT10-AS1,
NELL2, RTL9, MAPRE1, ABHD17B, MAEA, USP36, MCMBP, BACH1, SMG5, NEU3, TMEM151A, IBA57, MIR570, PLEKHA8, ZMIZ1, GEMIN7, TTC38, TTC28-AS1, PABPC1, LOC126536, BRWD3, LIN37, MIR300, SNORD114-23, NPAS4,
TTC13, DDA1, PPIG, RNASE4, GALR3, DDB1, DRC5, CDC42EP1, FBXL14, LOC100132724, BRWD1, CENPK, RAB21, SERTAD3, CHMP1B, MAPK11, NLRC4, LYSMD3, HAND1, DNAJB7, ANKRA2, RPL39, SNORD56B, RIBC1, NECTIN1,
GET3, POLR1E, TCAF1, ARPC4-TTLL3, NOP14-AS1, GPX2, RAPGEFL1, DEPP1, SNORA4, BTN2A1, IGFLR1, SDE2, SLC9D1, SLC26A11, FOXJ2, FUT2BP, PAIP2, TTC39A, SH3BP2, ZRANB2, SNORA27, NFE2, PDXP, PLEKHA1, MIR3202-1,
PLEKHA2, TEX2, MFGE8, FN1, HINFP, JUNB, ILKAP, RPL28, MAP4, RAPGEF5, TEN1, ENDOU, CCDC162P, LYSMD1, LOC100130015, ATXN1, COCH, CMC4, MARK3, DCTPP1, NUDC, LOC284009, ARHGEF1, HPS6, DOCK10,
ARGFXP2, VRK3, LOC728643, IHH, DSCAML1, PLPP5, HIF1AN, NEK7, ITGB1BP1, FCER1G, LATS1, UNC45B, OTUB2, RPL37, HDAC7, GSX1, VMAC, LOC100129726, GCG, GNPDA2, HSD11B1, SHC3, C16orf95, MEFV, NTRK1,
C21orf58, ZNF780A, ZNF770, PUM2, NFU1, NFRKB, SYNJ1, RARA, NKX2-3, TNFAIP1, WDR75, MVP, ZNF264, PEX12, MKX, BOK-AS1, MYO6, ATXN2, SNORD21, TET2, MGC14436, AFG3L2, ECM1, RUNX1-IT1, FRY,
SNORA33, MGARP, MIRLET7E, SNORA3B, USE1, MAML1, SOX17, SIRT2, RPL26, DPY19L4, ANG, HINT2, HSPE1-MOB4, KRT19, SNORD110, DRC10, OPA1, LOC283104, PAQR7, ADCK2, SDHAF2, NR3C2, ENOSF1, OTUB1, DYM,
GAK, SRXN1, MIR660, SNORA2B, HAUS2, PCDH19, HYAL3, PMPCB, EMP3, MIR4633, SPATA13, SNORD58A, DUSP28, PI4KA, MRM2, PRPF31, SLC22A4, RALBP1, GNG12, NEK6, ARL6IP4, VTI1B, AVIL, ADRM1, FAM168A,
SART1, SNORD18A, GSR, SHOC2, KLHL36, MIR4696, APC2, NFYC, PIP5K1A, OR1Q1, TERC, MTIF3, ITGB1BP2, ACAT2, TSPAN18, HSP90AB1, GTF2F2, RFPL3, MDH2, SNORD65, SPTBN5, LOC339874, ACBD3, ARPC4, EPB41L2,
INPP5K, MAOB, CDRT4, TMEM131L, PLEKHB2, OR1L4, ORAI3, PPOX, CHKB-CPT1B, PAK6-AS1, SEC22B, SAMSN1, ATF4, MAD1L1, PTPN9, LOC100190938, PICK1, FANCI, TFF2, MIR3910-2, CHRM4, PPP2R5D, BTBD1, RTN4RL2, SNAP25,
PELP1, ZDHHC13, ATG5, UBE2C, SLC25A10, LIN9, NEK1, AIFM1, SCN5A, ZNF622, OPN4, RHOA, PLEKHA5, IFT70A, GSN, MGP, MIR4657, GVINP1, TYROBP, IPO7, RUNX1, LOC100506207, FGF8, MED1, TICAM1,
ENOPH1, HYAL4, POLB, ZFP36L2, RINT1, RSAD1, SELENOK, TBC1D3F, AXIN1, MAFG, SLC32A1, SH2D6, INCENP, EMC7, DPY19L3, NHERF1, GOLGA5, HILPDA, MDH1, WIZ, TADA3, SLC1A7, BLVRB, RPL11, EHMT1,
UGP2, SNORA47, CATSPERT, POP4, GFUS, CXADR, NR1I2, SULT4A1, NR1I3, SNORD127, TM2D1, PLEKHA4, MTRR, VSIG2, MOCS3, KHDC4, OVCH1, COPS8, NEXN, NXF1, P2RY4, LEAP2, PCK2, FTX, TRMT5,
SYNGR2, SNORD38B, PITHD1, SNORD25, PLPP4, RNPEPL1, LOC644246, TBCK, HFE, GSTP1, LINC00619, HKDC1, GFOD2, LCNL1, OPN3, UFC1, LOC641467, TTC39B, SUFU, POT1, MIR623, ZFAT-AS1, PGS1, GIMAP4, AVEN,
B9D1, SNORD114-27, TCF25, MRTFA, CHRNA5, UNC119, RALGPS1, FADD, ATP5MGL, GGACT, IQCH, THAP7, PIN1, MIR22, HYAL2, NDUFA7, PARVA, PARS2, HS6ST3, SNORD114-12, F8, GET4, RDH5, MOV10, ZNF180,
SAXO6, SGSH, ESYT1, HCK, GEM, LOC100128675, CCNF, METTL4, CENPM, HM13, DCAF15, ARL4C, SLC25A51, RPL10A, SLC4A2, M6PR, POMK, SPATA17, LOC100144603, PITPNB, XPO5, TBR1, MUTYH, SNORA2C, ITGA11,
ESYT2, DLG4, MANF, ATP13A1, UBOX5, GTPBP6, LOC728724, MAP3K13, NEK5, ZRSR2, EXPH5, FAAH, DHCR7, MDM4, GTF2F1, ACADVL, ZNF446, CENPT, C2CD2L, SNX21, COASY, LOC100129518, INTS11, KCNC3, MIR638,
TBC1D2, LOC100289341, PSMD3, RTF1, MCRIP1, TRAP1, ATF6, MAFB, SPICE1, ADCY9, RP2, LOC79015, MTMR14, GCAT, MAS1, MRPS11, SLC48A1, LOC285033, PROSER3, ATP5MF-PTCD1, CPTP, PPIA, ZDHHC20, TMEM216, LOC399815,
WWC3, PCBD1, CYB561D2, MIR3200, OSBPL7, MIS18BP1, SNORA2A, LMF2, TFAM, RAG2, CTNNBL1, LOC440028, SLC35B4, MRTO4, BCL2L13, NTPCR, TIRAP, MIR504, RPL17, PTPRJ, RPL23, DCUN1D2, ZNF687, ADM5, RAB36,
NUDCD3, SNORA81, TYRO3P, SNU13, MRPS22, LOC730102, COPS4, FAM110D, APLF, CUEDC1, NDUFA5, MIRLET7G, COPS6, C14orf119, PTPN4, ADCK1, MMACHC, ATP6V0A1, TEDC2, ATL3, NR2F2, TSSK2, HNRNPDL, COPB1, ATG7,
ZNF823, SLC35B3, TRIM23, FAM47E-STBD1, MIR378D2, CYP26C1, C21orf91-OT1, MANBA, SLC4A9, TRIM4, LOC148189, MGRN1, ACOT8, NEFH, SCN1B, APCDD1L, NUTM1, SFSWAP, RTL5, DCLK2, ZFYVE26, ZNF8, ALG1, INTS6, SNORD125,
UNC119B, KLHL8, NSMF, ARHGEF6, GOT1, SNORA30, RANBP10, PASD1, GNRH2, SPATA24, AAR2, BOLA3-DT, ALG12, ZRANB1, HMG20A, PPWD1, MTCP1, EPM2AIP1, CLASRP, ATP5MF, GRK1, SNORD114-28, ZNF766, SGMS2, TBX1,
UFM1, MIR320C1, RTN4RL1, LSM14B, ATP5MK, SNORD37, TIMM13, UCP1, ORMDL2, PEA15, KCNH4, HSD11B2, ATG9A, RPS28, SEC61G, SNRPD3, IQCC, SIGMAR1, IER3IP1, ZNF691, DHX8, MIRLET7B, BCL7C, POLR3E, R3HCC1,
OR1J4, KLHL4, PPIC, INO80E, CNOT11, DIABLO, ACTR8, ARK2N, ENDOV, SMIM3, ZWILCH, HS1BP3, FBXL6, TMEFF1, ADCY4, CIMIP2B, SF3B3, POLR2L, TUBG2, HK3, PLRG1, MDC1, ITGBL1, TRAPPC13, ZNF215,
WRAP53, FOXN3-AS2, TBXA2R, SLC27A3, C20orf144, LOC285084, CENPB, SLC25A6, ALMS1, HMOX1, CUL4A, MIR3202-2, SPINDOC, CISD3, POLD2, PI4KB, RNASE13, ADCY5, ANKZF1, LINC00515, EIF4EBP2, NGB, SNORD100, HACL2, PIK3R2,
MTFR1L, NUP50, KIFC3, DPM1, FLJ35024, RPS2, CAPZB, LOC143666, LOC729444, ELP2, ATF1, ZRANB3, WIPI2, RPH3AL, PBX3, FAN1, ANTXR2, ATF7, HP1BP3, NUTF2, TBL3, ARFGEF2, DOCK11, CALML4, BMAL1,
IQCK, RPL36, FOS, NR2C1, ACKR4, POMGNT1, GORASP1, CSAD, TEP1, CAMKMT, INPP5J, MGC2752, ARRDC1, ST8SIA5, PTPRG, SAP30L-AS1, CEP295, CBLL1, DAD1, CCNO, SLC30A9, SNORD30, NFE2L1, HDAC3, RASD2,
ZNF652, CPT1C, PTOV1, DDX56, LRCH3, RSAD2, ACAD8, SLC4A8, TMEM185A, RFT1, SNORD114-18, PDCD11, TSC22D1, MAN1B1, IL6ST, AP5Z1, ACAT1, KRT8, ERICH1, MGC16703, CRELD2, HDAC5, VRK1, LOC100652759, KLHL5,
CETP, APOL4, ERGIC3, LOC728758, HNRNPUL2-BSCL2, FGF16, TMEM240, H1-2, TBX6, TRMT61A, SNORD114-15, MYO18A, PPARA, PCYT1A, PPRC1, MON1B, MAGEB10, CAMSAP1, POP1, SLC4A1AP, ZSCAN2, SNORD27, SIGLEC15, CNOT3, SMG8,
DENND4B, IGSF23, C22orf15, GUSBP5, LOC201617, GIMAP1-GIMAP5, LOC400238, MDM2, ROCK1P1, MRPS25, CEP20, TTC41P, CLCN2, GPX8, PNPLA3, ATIC, SF3A1, IFNGR1, IQCE, MAN2B1, ATF2, KLHL3, MIR554, ARL4D, MECR,
SNORD26, U2AF1L4, C11orf91, CYTH2, SP6, MIR4745, CDKL1, PAXBP1-AS1, LOC100126784, THAP11, COPG2, ECM2, TDP1, HTRA2, PRRG2, CAPZA1, NCR3LG1, IRF3, AVPI1, RPL32, SBF1, CCDC62, ARL4A, MIR3676, MCRS1,
ILK, POLD4, PHRF1, HARBI1, LOC92249, RECQL, NLRX1, LOC646471, LOC728723, ZNF2, KLHL7, TRIP4, KRABD2, MT1DP, THAP10, MAPK8IP2, FXR2, DMWD, RANBP3L, LOC401320, SNORD60, MAML2, PTPRQ, CABP1, SLC30A4,
MIR129-2, ATG3, LOC283553, EFCAB6, NCEH1, SLC3A1, ELOVL3, MIR663B, LOC100133315, PBXIP1, SH2D5, PIP5K1B, PTPN1, SEPHS2, IPO4, OR1N2, SNORA62, FGF11, GRIK1-AS2, PPID, DCAF13, SNORA79, H2BC21, SNRPB2, CNOT12,
SNORD18B, TGDS, MINDY2, MEOX2, RPL23AP32, NUDT9P1, CENPS-CORT, RCSD1, SNORD86, GNPDA1, ARL5B, DNAJA2, CTSK, ORAI1, PLEKHA7, ARHGEF3, VPS33B, SNORA60, BAHD1, A4GNT, RAB11B, CAMKK2, POLD1, DYNC1I1, MIR3146,
PRKCD, HSPA4, MLLT10P1, ARAP3, SHBG, MED10, LOC100506963, CAPNS1, MPG, LOC100379224, TM2D2, BTAF1, CFAP53, DUS2, IL17C, ADAT1, WWP1, LINC00114, C20orf202, SNORA67, ARHGEF2, KANK3, OR1J1, EIF3H, FKBP3,
POLR3F, NEK3, ATF5, WASF1, HDAC8, ENDOG, WWOX, SLC3A2, DEDD2, SPHK1, GATD3, TMEM11, FERMT3, COPS2, RPL13, TMEM87B, IDH3G, TCTA, ANP32B, RPL14, POLR2C, TSPYL3, UTP25, MIR3926-1, KLHDC2,
CAMK2D, PURG, SULT6B1, CDC25C, CEP192, AHCTF1, DDX28, PLPPR2, MAF1, SNORA49, ATP5F1E, OR1L8, TSNAXIP1, HDAC2, BOK, PPP1R15B, MPZL2, SAAL1, CARD19, NPRL2, SNORD93, LINC00597, ZNF75D, CHKB, NOSIP,
COX15, SERP1, NID2, C7orf25, CT45A6, LIG1, DONSON, PTCHD1, SCARF2, IPPK, VRK2, STAT3, LGALS1, KIF7, HAL, GNGT1, SCN3B, GPALPP1, TMPRSS3, MIR4521, WDR83OS, RPL21P28, PTPRN, MED6, GNAZ,
GNG11, G6PD, PIBF1, RBP5, SNORD114-19, OSBP2, MPRIP, PPIH, SNORA72, EEF1B2, NSFL1C, MIEF2, SLC50A1, BICD2, SDHAF1, ANKMY1, MRPL17, USP5, UBALD2, SHISA5, MIR4720, DROSHA, FBRS, COG7, SNX17,
ZNF598, MBD1, HACD2, ISG20L2, OR2K2, TBC1D17, EMC10, RBFA, PSMB4, CDCA7L, SNORA69, MIR1307, TP53, LOC100271722, TFPI, ZNF599, RPL22, SCMH1, AARS2, MMP24, ZNF584, SH3BGRL3, FAIM, SLC7A7, MCPH1,
GMPR, CCL14, KCNAB2, WDR83, ZBTB8B, HEPN1, CHMP1A, EEF1D, SLC38A6, SGMS1, PARP6, PPAN, ARMC5, NCKAP5L, LINC01530, ACACA, ANTXR1, RPLP2, KBTBD6, NR1H2, MIDEAS, SH2D2A, LONRF3, LAP3, SNORA40,
GNS, BICRA, SIX6, MIR4646, PABPC4, HSP90AB4P, FOXRED2, STAT5B, SP2, KREMEN1, SNORA6, LOC255654, COPS5, LRFN3, RPL18, LOC400236, C1QTNF6, RNF224, NFKBIB, LOC100131208, TBX20, RPL34, ESYT3, SDC4, MIR4707,
REM2, TTC39C, HGSNAT, PTCD1, SNORA48, PMM2, ST8SIA4, STX4, SNORA77, GCKR, MAP2K7, SRSF9, CAP1, CTNNAL1, RBMY1F, SPATA33, SNORD33, EFCAB11, MEG8, SLC52A2, FAAP100, FNTA, ZNHIT2, MFSD12, STAT5A,
MMP1, PCNT, MEG3, TEF, C9, ADCY3, ACAN, VSX2, FTH1, RBCK1, ACBD6, LAPTM4B, GPI, SCML2, ZNF740, ZNFX1, NR2E1, ZNF839, LOC730101, FDXR, MIR3622B, H2AC20, MT1X, GUCD1, PIP5K1C,
FTSJ3, SNORD114-29, RPL7A, KDELR3, ACAD11, LOC100133311, PLEKHB1, CABLES1, SNORD46, LOC730091, RPS15A, BTBD6, TMEM91, MAP7, COPS3, WDR53, ZBTB48, PPDPF, SNORD15B, LOC150185, CLBA1, TNFAIP2, MPST, REXO1, H1-3,
SPRTN, PHETA2, UFSP1, SPON1, TBL1X, WARS2, SKOR1, CAMK1G, NDUFAF5, PATZ1, ZSWIM3, NT5DC1, SLC35H1, RPTOR, SARM1, MIF, YARS2, HIRIP3, PARD3, KCNJ9, CASTOR1, PPIB, PECAM1, HGS, SERPINA5,
NLRP1, PCGF1, SNORD58B, BORCS6, DGCR11, MIR3926-2, TMEM205, MIRLET7C, MIR4273, CCDC163, PTPRB, ATL1, P2RX6, BAGE4, SLC44A2, NFYB, PTPRC, PPA1, NCAPH2, PWP2, MEST, LOC255512, VGF, GNG10, IL11RA,
CEACAM5, BAGE, PARP2, CYBRD1, LCA5, LOC201477, ADCK5, FBXL9P, SPATA6, MED4, SNHG9, AIF1L, OIP5-AS1, OR1L1, MIR3653, DGLUCY, CACNG2, CBLIF, TSLIG2, IL10RB, FAM131A, RPAP1, MIRLET7BHG, IPO8, SNORD114-25,
ARRDC1-AS1, SNORA31, SAMD8, ACACB, MMP15, SNORA7B, WRN, SCNN1G, NFIB, HDAC10, GNGT2, LRRC49, SNORD16, PEAK1, CREB3L1, CPB2, SETD2, CLTCL1, OR1L3, SNORD114-22, COL15A1, SNORA65, RRAGC, SAMD12-AS1, SNORD114-11,
MRPL43, PISD, THOC5, NT5DC2, MIR376A1, SSTR1, SNORD114-26, BUB1B, LRRC57, PYCR3, SLC30A7, TRMU, MYZAP, CAPZA2, GHITM, SNORA38, UTY, FBXO45, NECTIN4, SNORA18, MED9, CYP11A1, SARNP, IFNGR2, PPAT,
PRAF2, RPL31, RWDD2B, TTC21A, DPCD, SNX32, GTPBP4, NEO1, MEGF6, GRPEL1, RPL35, RNF40, ESPN, LOC100507567, YIF1A, PARVB, ATXN3, ADCY6, CD68, DNAJB1, ZNF225, SMC1A, DHPS, HDDC3, LINC00161,
CNPY3, CERS2, TFPT, GIMAP1, SNORD114-21, GBA1, CAMKK1, SMPD3, SLC4A7, KLHL6, SNORD114-24, SNORA78, SNORD58C, SIVA1, ATRX, SNORD10, DIS3, H1-1, ANKMY2, SPATA25, DRG1, SNORA25, NPLOC4, NDUFA11, SFXN4,
RNPS1, PGBD4, TBC1D3, RBMY2FP, S100A1, ARMS2, OR1L6, HYAL1, MIR3648-1, ACBD4, MIR663A, ATP8B2, ANKRD35, RALGPS2, FXN, MIR502, ZCCHC3, PIP5KL1, SEC14L2, LOC100130581, TTC21B, HDAC1, RPLP1, PLAT, ECHDC1,
FASTKD3, OR2S2, ACOT13, WWP2, RPS11, ARL8B, RNASE1, ZNF23, DYNLL1, SEPT5-GP1BB, LOC100192204, MAU2, CLN5, EXOC8, NDUFS1, ZNF512, BRMS1, HINT3, NTAQ1, COPS7B, SNORD35B, ITPRIPL2, SLC30A6, PARP9, SLC10A3,
SNORD38A, ZFHX2, PSKH1, SCNN1A, HGF, TYMS, MIEF1, NOP9, CCDC121, AGPAT4-IT1, AXIN2, RABEP2, SNORD32A, PLPP1, KIF9-AS1, TRIP10, TMEM79, NUDT16, RBM33, S100B, SNORD114-30, ATL2, SPTBN2, CORO7-PAM16, NFYA,
C7, PIK3C3, SLC75A1, PREP, KIAA1549, ZFHX3, AGO2, DPM2, ATP5F1C, LCK, LOC728743, PLEKHA3, MTERF1, SNORD22, MKRN9P, SNORD31, SFXN2, TIMM21, SNORA17B, PKDCC, PSMC5, LOC441455, ACAD10, SNORA24, MIR216A,
IPO9, LOC100131691, GOLGA7, LINC02694, TET3, ALDH1B1, FANK1, RNF19B, HPRT1, KMT5B, ZNF70, CLN6, IDI1, NOL10, RTKN, MRPL46, TAF6L, KIAA1549L, TWNK, ACAP3, POLR1C, BCAT2, FKRP, PAX6-AS1, MIR629,
TMEM135, DBX1, NOVA2, LOC728730, NUP62, SNORD17, MAFA, DEPDC4, DNM2, ZNF696, GIP, LAMTOR1, COPB2, DUOX1, WBP1, PTPN3, SPART-AS1, CORO7, CCNQ, RNF151, GMPPA, DYSF, BAGE5, METTL25B, FYN,
SCO2, SAP30L, IQCN, SNAP29, ADCY7, NDOR1, BAGE3, RAI14, MEA1, PARD3B, POLL, ECHDC3, GARIN5A, SNORA32, HAPLN3, CUTC, SCML1, RNF113B, FTSJ1, SH3TC2, LOC100499227, ABHD17C, KLHL2, ARV1, C15orf40,
KDELR1, MIR376A2, SNORD28, TSPAN4, NR2F1, ZNF706, SNORA52, RPL12, PDX1, GFM1, MED25, LINC00273, PNN, TMEM203, MIR762, VRTN, SNORA9, GNG2, UTP11, MIR4284, MIRLET7D, STUB1, FAM3B, KLHL9, ALAD,
LOC400548, MDFI, F3, IFNAR1, SNORA58, PHLDA2, SNORA66, ATXN7, PANK3, COQ8A, CPSF4, UBAP2, ADPGK, FAM193A, MIR1185-1, CACNB1, KCNK3, AP1G2, OVCH2, SNORD114-10, GLS, SAA3P, CCT6B, CBY1, MPV17L2,
LZTR1, SIM2, MSANTD4, ADAM9, TMEM138, EIF2A, SNORD35A, CLMB, ZNF407, CEP131, FRG1, PSENEN, MAFF, DUSP29, RPL21, MZF1, PPA2, GLB1, UBA52, OCA2, RNF5P1, SPTBN4, MIR324, TRIM13, CHPT1,
TDP2, CPSF3, RELL2, BBIP1, PTPN7, MIR654, TGFB1I1, CATSPER2P1, UGCG, NR2C2, AGTRAP, CDC27, CDIN1, TOE1, GIPC1, SLC37A2, IPMK, RPL4, PAAF1, LOC284865, AP3D1, BAGE2, HLX, SERTM1, RNF139,
ZFAND1, MDN1, SLC9A3-OT1, LINC01548, CLEC11A, PTPRO, VDAC2, BCAN, CCRL2, PPCS, UFD1, SNORA54, ZNF692, RRP8, TMPPE, STAB1, RAE1, SCN8A, PYGO2, MYD88, ECHDC2, FYRD1, MAPRE3, FBXW9, RTBDN,
ORMDL3, SLC39A6, KDELR2, KRT18, SNORA84, MIR4639, CDC40, SNORD29, EIF2B4, TTTY19, RAMP2, AKT1S1, CSF2RB, CTDP1, DNMT1, GCC1, ITPKC, TST, GANAB, SNORD82, VDAC1, HDAC6, TIPARP, SCAND2P, MIR4304,
PTPRF, C18orf54, NPM3, HDAC9, SNX29, GOLT1B, NADK, DGCR6L, IL18BP, PLEKHA6, NLRC5, YIPF3, PALM2AKAP2, MIR376C, COQ8B, PSMC4, ALOX5AP, ATP5MC2, SF3B5, F5, IFT70B, MON1A, UCN2, SNORD114-13, EXOC3L1,
SH2B3, TMEM186, CDCA3, OXA1L, THAP7-AS1, LOC100506714, LOC100506801, H1-0, SPATA20, NFATC3, COX16, FAF1, DHCR24, TFEB, TNS2, HAUS4, ZMIZ2, TSPO2, PANK4, MIR1236, NCLN, LOC729603, SNORD114-14, PTPRK, JTB

Gene set: H3K9me1 endothelial cell of umbilical vein hg19
